# FOXA2 (forkhead box A2)

Organism: Homo sapiens
Source: ChEA3 tissue library, lung
Content: genes co-expressed with the factor in samples of this tissue

Co-expressed genes (300):
MID1IP1, GPRC5C, FOXP4, FZD5, GATA6, DOK4, ZNRF3, MTARC2, SUSD2, TMEM125, MYRF, RAP1GAP, RP11-40A7.2, SFTA3, IRF2BP2, SLC22A3, BCAM, TMPRSS2, MMP28, GPRIN2, C1orf116, RHOBTB2, EPS8L2, CACNA2D2, MKNK2,
HID1, SFTPD, TMEM164, LGI3, CLDN18, CMTM4, TMEM63B, IRX5, PRKCZ, SELENBP1, PRDM16, RAB17, RNF145, NKX2-1, CACFD1, KLF13, CRTAC1, CEBPA, TSPAN3, ABCA3, USP54, RBPMS, IRX2-DT, NAPSA, PCDHA12,
IRX2, HYAL1, PTPRU, NEBL, EVPL, SLC16A5, GPD1L, AXIN2, HSD17B6, SPRING1, DCDC2, MUC1, PACSIN2, FHDC1, PPP2CB, RPH3AL, MYO5C, PPP1R26, RAB25, NR0B2, IRX3, CGNL1, FLRT3, EVA1A, TLE2,
GLIS2, MALL, CMTM8, CRLS1, ENTREP1, PDXK, TSPAN13, SLC34A2, EPB41L4B, DHCR24, ARSL, CDC50B, CELSR1, SLC1A1, FOLR1, ENTPD6, LPCAT1, WWC3, CTNNBIP1, SACK1E, DUSP16, AC007325.2, COL4A4, AHCYL2, EPHX1,
SLC25A23, EPB41L5, ITPR3, LMTK2, DAPK1, SEMA3B, IFT140, ESRP2, RGL3, PPP1R13B, UNC13B, RP5-1187M17.10, RASSF10, RAB11FIP1, SLC26A9, SLC44A3, NPR1, COBL, CTSH, GOLGA2P7, LRRN4, DSTN, DACT2, NOP53, MFHAS1,
C4BPA, MS4A15, HSD17B4, NPC2, ABLIM1, NTN4, SNX1, APLP2, LAMP3, KIAA0408, ALDH3A2, RP11-903H12.5, DDC, PEBP4, SYNPO, ZBED3, SLC39A8, B3GNT8, FAAH, ATP2C2, PARM1, NEDD4L, RASGRF1, MLPH, NHERF2,
SCNN1B, SREBF2, CYB5A, GSE1, FAM167A, KIFC3, RBM47, TMEM163, CAMSAP3, CNOT12, RNF128, ARSD, LMO7, ADGRF5, F11, RPL13A, ZBTB42, TJP1, RPL22, CABLES1, PLA2G4F, ANKRD29, EMP2, PHF2, SDC4,
TNNC1, SPINT2, CRB3, SFTA2, TSPAN15, CYB561, NHSL1, ANP32A, SMIM10L2A, WIF1, SHROOM3, TMEM37, UPK3B, DUOX1, TTC39A, PFKFB2, FBXW4, ARFGEF3, SHTN1, SMPDL3B, TLNRD1, LMTK3, ATP1B1, VEGFA, LLGL2,
VWA1, APOH, GRAMD1A, CH507-42P11.8, NPNT, SFTPA1, SH3RF1, LAMA5, PON2, SERTM1, PTPN21, MYO5B, ANOS1, PLXNA2, GAREM1, TAPT1, SNX25, CASD1, FOXA3, MATN3, ACADL, RP5-862P8.2, SFTPA2, PCDHAC2, AGER,
ST3GAL5, NDNF, WWC2, KCNS3, COL4A3, TPT1, DRAM1, INF2, RASSF7, MYO1D, MAGI3, SLC46A2, ALDH3B1, KLHDC7A, ANKRD65, TOX3, ATP11A, DTX4, GCNT2, SFTPC, ZNF204P, CPNE2, C5, AQP4, TRIM24,
HPN, SLC5A9, ELF3, CADPS2, CXCL17, SGCE, TPCN1, HDAC11, KHNYN, CEBPD, SORBS3, ITLN2, TMEM94, ITGB6, CUEDC1, CFI, FAM184A, HNRNPUL2, GGT2P, CCDC85A, SRC, LMTK1, MST1R, IFT57, ELAPOR2,
MEGF6, ERP29, AGPAT2, C9orf152, SGK2, STXBP1, MFSD2A, CMIP, BAIAP2L1, RPS11, C1RL, LIMD1, SGMS2, RPLP1, CHKA, TRIM71, PRSS8, GGT1, MUC15, ABHD2, HEXIM1, KAAG1, GPC4, BAHCC1, ANXA4
